# Inherited isolated arrhythmogenic cardiomyopathy, dominant-right variant

Organism: Homo sapiens
Source: Orphanet rare diseases and associated genes

Associated genes (15):
- CDH2 (cadherin 2): disease-causing germline mutation(s), PMID:28280076
- DSC2 (desmocollin 2): disease-causing germline mutation(s), PMID:20301310
- JUP (junction plakoglobin): disease-causing germline mutation(s), PMID:20301310
- FLNC (filamin C): disease-causing germline mutation(s), PMID:31924696
- TAX1BP3 (Tax1 binding protein 3): disease-causing germline mutation(s), PMID:39963794
- PLN (phospholamban): disease-causing germline mutation(s), PMID:25820315
- LDB3 (LIM domain binding 3): disease-causing germline mutation(s), PMID:25041374
- TMEM43 (transmembrane protein 43): disease-causing germline mutation(s) (loss of function), PMID:20301310
- CTNNA3 (catenin alpha 3): disease-causing germline mutation(s), PMID:23136403
- DSP (desmoplakin): disease-causing germline mutation(s), PMID:20301310
- TGFB3 (transforming growth factor beta 3): disease-causing germline mutation(s), PMID:20301310
- LMNA (lamin A/C): disease-causing germline mutation(s), (not yet assessed) PMID:23736219 PMID:22199124
- DSG2 (desmoglein 2): disease-causing germline mutation(s), PMID:20301310
- PKP2 (plakophilin 2): disease-causing germline mutation(s), PMID:20301310
- TTN (titin): disease-causing germline mutation(s), PMID:21810661

Identifier: ORPHA:293910
Parent terms: is a Inherited isolated arrhythmogenic cardiomyopathy
